Disease: lethal congenital contracture syndrome 4
Species: Xenopus laevis
Database: Alliance of Genome Resources disease annotations
Description: A lethal congenital contracture syndrome that has material basis in homozygous mutation in the MYBPC1 gene on chromosome 12q23.
Identifier: DOID:0060654
Synonyms: LCCS4
Parent terms: is a lethal congenital contracture syndrome
Evidence codes: IEA electronic annotation

Associated genes (2):
- mybpc1.L (myosin binding protein C1 L homeolog): implicated via orthology, IEA based on MYBPC1 (Hsa)
- mybpc1.S (myosin binding protein C1 S homeolog): implicated via orthology, IEA based on MYBPC1 (Hsa)
